cellular response to fatty acid
Homo sapiens, Harmonizome dataset GO Biological Process Annotations 2025

Any process that results in a change in state or activity of a cell (in terms of movement, secretion, enzyme production, gene expression, etc.) as a result of a fatty acid stimulus. (Gene Ontology, GO_0071398)

Link: http://amigo.geneontology.org/amigo/term/GO:0071398
Set type: biological process
Association: gene-biological process associations from curated gene annotations
Measurement: association by literature curation

Genes (21):
AKR1C4 FFAR2 ZC3H12A AKR1C2 IRS1 AKR1C1 DGAT2 PRKCD KCNK4 LPL ZNF683 PID1 FFAR3 UCP1 KCNK2 KCNK10 NR1H4 AKR1C3 OR51E2 PDK3 PDK4
